G protein-coupled GABA receptor activity
Drosophila melanogaster, Gene Ontology annotations

Combining with the amino acid gamma-aminobutyric acid (GABA, 4-aminobutyrate) and transmitting the signal across the membrane by activating an associated G-protein; promotes the exchange of GDP for GTP on the alpha subunit of a heterotrimeric G-protein complex.

Identifier: GO:0004965
Synonyms: G-protein coupled GABA receptor activity
Parent terms: is a G protein-coupled receptor activity; is a GABA receptor activity
Aspect: molecular function
Evidence codes: IBA biological aspect of ancestor; IDA direct assay; IEA electronic annotation; ISS sequence or structural similarity

Genes annotated directly (3):
- GABA-B-R1 (metabotropic GABA-B receptor subtype 1): enables, IDA PMID:11168554; IEA; IBA; ISS PMID:10908591
- GABA-B-R3 (metabotropic GABA-B receptor subtype 3): enables, IEA; IBA; ISS PMID:10908591
- GABA-B-R2 (metabotropic GABA-B receptor subtype 2): enables, IDA PMID:11168554; IEA; IBA; ISS PMID:10908591
